# abnormal macrophage morphology

Organism: Mus musculus (genes given as human orthologs)
Source: Harmonizome dataset MPO Gene-Phenotype Associations
Set type: phenotype
Association: gene-phenotype associations from phenotyping studies of knockout mice
Measurement: association by various assays depending on phenotype

any structural anomaly of the large mononuclear phagocytes which differentiate from monocytes, are typically resident in a particular tissue, and capable of phagocytosing a variety of extracellular particulate material, including immune complexes, microorganisms, and dead cells (Mammalian Phenotype Ontology, MP_0002446)

Genes (301):
MMP9, NLRP3, TMEM64, ABHD12, IFNB1, PEX7, LDLR, LILRB4, PTN, CNN2, NFE2L2, IL13, CLDN18, CCR5, GPR55, ID1, MAEA, CHI3L1, NPC1, ANKH, RGS10, LIF, THRA, TNFRSF11A, IL6ST,
SYK, GRN, CTSD, FARP2, KCNA5, INPP5D, PSAP, MAPKAPK2, XYLT1, IL6, CAMK4, LRRK1, ATP6V0D2, SIRT7, TNF, P2RX7, CSF1R, SCYL1, PTGER2, MFAP2, AIRE, APC, IKZF1, CNOT3, CERS6,
PTGS2, TRIB1, CYP27B1, SMPD1, DKK2, RIOX2, IGF2, KL, LIFR, COL10A1, SPP1, NR3C1, CTSK, GNPTAB, IL34, PTH, HR, CMKLR1, CD47, ERCC2, CLCN7, ZDHHC13, HCK, CXCL14, C3,
RARRES2, KITLG, PTPN2, ADRB2, RB1, IL4R, THRB, ASL, CSF2, MMP2, LGALS3, RASSF2, INPP4B, GJD4, SUCO, NOD2, ITGB3, LRRK2, SLC29A3, ADGRE1, IAPP, FBLIM1, NCOR2, PTPRE, TRPM2,
ABCG1, NOS2, FOS, SHCBP1, MX1, C4A, HCST, ATP1A3, PSTPIP2, IRS1, ENTPD5, BCL3, HIVEP3, CARTPT, USP21, SPIC, FLT3LG, IL18, ADAM8, PTPRC, IFNAR1, MANBA, LIPA, CCR2, LEPR,
DCSTAMP, SFTPD, RUNX2, IL20RA, LITAF, ABCD2, GPC3, MPZ, AGER, LSP1, PGR, CD81, MAN2B1, SH3BP2, CD40LG, EN1, PCSK1, RELB, AKR1A1, PRKDC, CCL13, STAT1, CCR6, CD200, VCP,
PRPH2, SUMF1, TNFRSF1A, NEU1, RAG1, NFKB2, CAV1, CSF1, REL, SPARC, PTPN6, TNFAIP3, IGHM, ANKRD11, GGT1, IDUA, NFKBIA, MSX2, PROX1, NPY2R, CD68, IL2RG, TLR4, OGG1, GALC,
ARSG, KMT2E, EGR1, GJC2, JDP2, CCN3, ABCD1, SQSTM1, FOXP3, BGLAP, TNFSF11, NAGLU, C3AR1, MIR122, NFE2, RAD50, TNFRSF11B, CTBS, DOK3, HOXB8, SIGLEC15, C5AR1, IL4, KLF15, NFKBIB,
B3GNT6, TRIB2, INS, MFSD8, CCR1, CEBPB, GBA1, LCN2, NFKB1, UACA, LRP5, NKX2-3, RFX5, CYP19A1, GAB2, CCBE1, RAG2, SGPL1, MC4R, CP, MDK, PLAT, TSPAN2, CX3CR1, MITF,
CTSV, PIK3CG, ATP2A2, GATA1, OSCAR, LEP, CNTF, GLMP, PLP1, CLEC2D, IRF8, GSN, POSTN, SBNO2, ADIPOQ, PLA2G15, SGMS2, NOS1, WAS, GPR68, EPG5, HJV, NPC2, CD44, ACP2,
IL36R, TRPV5, NDUFS4, ESR1, TCIRG1, SCTR, SLC4A2, WDR1, TYROBP, FGFR3, CCR4, RHO, HSD17B4, TCF7, SPI1, TOB2, ESRRA, MEFV, HOXA5, ERCC8, IL17RB, TRAF6, STEAP4, HSPG2, ERCC6,
PLCG2, ARSA, LYZ, NXNL1, NGFR, LIMD1, LYN, LYST, BIRC3, TGM2, MSI2, PRKAG1, BHLHE41, IRAK3, ARHGAP15, PTGER4, EBF1, PDK4, TNFRSF1B, ICAM1, ADGRF5, SOAT1, PTHLH, FOSL2, NPR3,
DRD2

Link: http://www.informatics.jax.org/searches/Phat.cgi?id=MP:0002446
